# Combined immunodeficiency due to ORAI1 deficiency ORPHA:317428

Organism: Homo sapiens
Source: Enrichr library Orphanet Augmented 2021
Set type: genes associated with a disease
Resource: http://www.orphadata.org/

Genes (101):
ABT1, ADGRE5, AGTRAP, ALDH16A1, APBA3, APRT, ARAF, ARHGAP45, ARHGEF1, ARID5A, ARPC1B, ARPC2, ARPC4, B9D2, BAK1, BLOC1S4, BORCS6, CARD19, CCND3, CIB1, CSK, CYB561D2, DOK1, EHD1, ELF4,
EMP3, FAM110A, FAM174C, FERMT3, FLT3LG, FRMD8, FXYD5, GMIP, GPSM3, GRK6, HCST, ICAM3, IGFLR1, IKBKE, IKBKG, IL27RA, LSM10, MAP2K3, MAPKAPK3, MIF4GD, MSRB1, MTMR14, NECAP2, NOSIP, NUDT22,
OAZ1, ORAI1, PFN1, PGLS, PLP2, PPP1CA, PPP1R35, PPP4C, PRKD2, PRMT2IP, PRR13, PSMB10, PSME1, R3HDM4, RAB8A, RAC2, RBM38, RELB, RGS10, RGS19, RHBDF2, RHOG, RNF166, RNPEPL1, RPS6KB2,
S1PR4, SCAMP2, SCNM1, SH3BGRL3, SHKBP1, SIGIRR, SIPA1, SIRT7, SLC10A3, SPNS1, SSNA1, STK10, SWSAP1, SYNGR2, TAGLN2, TCIRG1, TGFB1, TMEM102, TNIP2, TRABD, TRADD, TWF2, UBALD2, VASP, ZDHHC12,
ZNF524
